B cell apoptotic process
Homo sapiens, miEAA, miRPathDB GO Biological process mature

microRNAs (20):
hsa-miR-106a-5p, hsa-miR-214-3p, hsa-miR-19a-3p, hsa-miR-105-5p, hsa-miR-32-5p, hsa-miR-34a-5p, hsa-miR-503-3p, hsa-miR-33a-5p, hsa-miR-92a-3p, hsa-miR-301a-5p, hsa-miR-200c-3p, hsa-miR-92a-1-5p, hsa-miR-148a-3p, hsa-miR-98-5p, hsa-miR-429, hsa-miR-22-3p, hsa-miR-140-5p, hsa-miR-17-3p, hsa-miR-155-5p, hsa-miR-425-5p
